# STK16 (serine/threonine kinase 16)

Organism: Homo sapiens
Source: KEA3, PhosphoNetworks.rawKSI library
Content: substrates found on protein microarrays (PhosphoNetworks)

Substrates (248):
AAK1, ABI2, ACAP2, ACTL6B, ADIPOR2, AGFG2, AKR1A1, AKT3, ANKRD1, ANKS1A, ARID3B, ASAP3, ASCC3, ASPSCR1, ATF6, BCL3, BCOR, BFAR, BMX, CAMKK1, CARHSP1, CAT, CBFA2T3, CBL, CC2D1A,
CCDC112, CCDC25, CCDC40, CDC25A, CDCA5, CDK13, CEP250, CHAF1B, CKM, CNOT6, CPTP, CSDE1, CSRP2, CSRP3, CSTF2T, CTBP1, CTTN, CUEDC2, DAZAP1, DDX4, DDX42, DDX50, DGCR8, DUT, DYNC1I1,
EEF1D, EGFR, EIF4A2, EIF4A3, EIF4B, EIF4ENIF1, EIF4H, ENO1, ERCC6L, EXOSC1, EXOSC3, EXOSC7, EYA1, EZH1, FAM110A, FAM110D, FBP1, FHL2, FUBP1, G3BP1, GCLC, GPBP1L1, GRK5, GTF2A1, HAGH,
HCLS1, HIRIP3, HLCS, HNRNPK, HOXC8, HSFX1, HSFY1, IRF3, IRF5, KCNIP1, KHDC4, KHDRBS1, KHDRBS2, KHDRBS3, KLF12, KLHL29, LIG1, LINC00471, LRRFIP1, LUZP1, LZTFL1, MAGEA3, MAGEA4, MAGEB6, MAPK1,
MAPK12, MAPK7, MBNL3, MDM2, MDM4, MED28, MEF2A, MEF2D, METTL3, MIS18BP1, MLX, MRPL10, MSANTD2, MT-CO1, MTA1, MXD4, MYRF, NCAPG, NCBP2, NCOA4, NDUFB4, NELFA, NEUROD1, NFATC4, NOC2L,
NOL7, NPM1, NRIP2, NUDT3, NUP35, ORC4, PAGE4, PAXBP1, PCM1, PDLIM5, PDS5A, PFDN5, PGM1, PHF1, PINX1, PIR, PITX1, PKNOX1, POLD4, POLL, POLR3K, POP7, POU6F1, PPIE, PPP1R13L,
PPP1R8, PPP2R5D, PPP5C, PQBP1, PRDM1, PRIM2, PRKACA, PRKAR1A, PSMA6, PSPC1, PYGO2, QKI, R3HDM2, RABL3, RAD23B, RAN, RAP1A, RBM12, RBM42, RBM46, RIN3, RNF114, RPA1, RPA2, RPA4,
RSBN1, RUNX1T1, RUVBL1, RUVBL2, SAFB2, SF1, SF3B4, SIRT5, SLC4A1AP, SMAD7, SMARCC2, SMPX, SNUPN, SPAG7, SRA1, SRF, SRRM3, SRSF1, SRXN1, SSBP3, SSX2, SSX3, STUB1, SUMO4, SYNJ2,
TAF6, TAF9, TBC1D10B, TERF2IP, TFPT, TIA1, TK1, TRIM24, TRIM26, TRIM28, TRIP10, TRIP6, TSC22D4, UBE2A, UBXN1, UHMK1, UPK3A, USE1, USF1, UTP18, VAMP3, VHL, WDR45B, XPA, XRCC1,
XRCC4, YWHAH, ZBTB18, ZBTB4, ZC3H7A, ZCCHC14, ZCCHC8, ZCRB1, ZHX1, ZHX3, ZMYM3, ZMYM5, ZNF207, ZNF223, ZNF280D, ZNF414, ZNF428, ZNF503, ZNF765, ZNF784, ZNF830, ZSCAN20, ZYX
